# GOBP_PHOSPHATIDYLINOSITOL_3_KINASE_PROTEIN_KINASE_B_SIGNAL_TRANSDUCTION

Organism: Homo sapiens
Source: MSigDB 2026.2.Hs, GO biological process

phosphatidylinositol 3-kinase/protein kinase B signal transduction

Members (300):
ADAM17, ADAM8, ADORA1, ADRA2A, ADRA2B, ADRA2C, ADTRP, AGT, AIM2, AKR1C2, AKR1C3, AKT1, AMBRA1, ANGPT1, APP, ARFGEF1, ARRB2, ATG14, AXL, BAG4, BANK1, BECN1, BTBD10, C1QBP, CALCR,
CASS4, CBL, CCDC88A, CCL19, CCL21, CCL3, CCL5, CCR7, CD160, CD19, CEACAM1, CEP55, CHI3L1, CIB1, CPNE1, CRYBA1, CSF1R, CSF3, CX3CL1, CX3CR1, DAB2IP, DAG1, DCN, DDIT3, DDR1,
DDR2, DIPK2A, DRD2, DRD3, EDN1, EFNA5, EGF, EGFR, ENG, EPHA7, EPHA8, ERBB2, ERBB3, ERFE, EXTL3, F2R, F2RL1, FAM110C, FBXL2, FCGR3A, FERMT2, FGF2, FGFR1, FGFR3, FGR,
FKBP5, FLCN, FLT1, FLT3, FN1, FPR2, FSHR, FYN, GAB1, GAB2, GAS6, GATA3, GCNT2, GDF15, GFRAL, GH1, GPER1, GRM2, GSK3B, HAX1, HBEGF, HCLS1, HCST, HGF, HIP1,
HLA-G, HNF1A, HPSE, HYAL2, IAPP, IGF1, IGF1R, IGF2, IL18, IL1B, IL1R1, IL26, INPP4A, INPP4B, INPP5E, INPP5K, INS, INSR, IRS1, IRS2, IRS4, ITGB1, ITGB1BP1, JAK2, KDR,
KIT, KLF4, LAMA1, LARGE1, LEMD2, LEP, LIN28A, LRP2, LTK, MAGI2, MAZ, MFHAS1, MIR126, MIR138-1, MIR145, MIR146A, MIR199A1, MIR206, MIR20A, MIR21, MIR29A, MIR29B1, MIR29C, MIR34A, MIR34B,
MIR34C, MIR375, MIR449A, MIR675, MIRLET7F1, MKRN2, MMP3, MST1R, MSTN, MTDH, MTOR, MUL1, MYDGF, MYO16, MYOC, MYORG, NEDD4, NF1, NGF, NHERF1, NKX3-1, NLRC3, NOP53, NOX4, NRXN1,
NTF3, NTRK1, NTRK2, NTRK3, NTS, NYAP1, NYAP2, OSBPL8, OSM, OTUD3, P2RX4, P2RY12, PARK7, PDCD6, PDE3B, PDGFA, PDGFB, PDGFC, PDGFD, PDGFRA, PDGFRB, PDK1, PDPK1, PEAR1, PECAM1,
PHB1, PHLDA3, PHLPP1, PIK3AP1, PIK3C2A, PIK3C2B, PIK3C2G, PIK3C3, PIK3CA, PIK3CB, PIK3CD, PIK3CG, PIK3IP1, PIK3R1, PIK3R2, PIK3R3, PIK3R4, PIK3R5, PINK1, PIP5K1A, PIP5K1B, PIP5K1C, PIP5KL1, PIPSL, PLEKHA1,
PLK3, PLXNB1, PPARA, PPP1R16B, PPP2CA, PPP2R1A, PRKCA, PRKD1, PROS1, PRR5, PRR5L, PTEN, PTK2, PTK2B, PTPN1, PTPN11, PTPN13, PTPN6, PTPRJ, RACK1, RAMP3, RAPGEF3, RASD2, RCN3, RELN,
RET, RGCC, RICTOR, RNF41, RRAS, RTN4, RUBCN, RYK, SELP, SEMA3E, SEMA4D, SEMA5A, SFRP5, SH2B3, SIRT1, SIRT7, SLC9D1, SPRY2, SRC, SRPK2, STAMBP, STAT3, STOX1, TCF7L2, TEK,
TGFB1, TGFB2, TGFBR1, THBS1, THEM4, THPO, TNF, TREM2, TSC2, TSPYL5, TWIST1, TXN, TYRO3, UNC5B, USP49, VAV1, VAV2, VAV3, VEGFA, VEGFB, WDR91, WNT16, WNT5A, XBP1, ZFP36L1

Exact source: GO:0043491
